# urticaria

Organism: Homo sapiens
Source: DISEASES (Jensen lab), knowledge channel; confidence from 1 to 5

A skin disease characterized by skin rash notable for pale red, raised and itchy bumps, located in the upper dermis.

Genes annotated directly (1):
- ADGRE2 (adhesion G protein-coupled receptor E2): confidence 5, MedlinePlus

Further genes annotated to more specific terms (1):
- PLCG2 (phospholipase C gamma 2)

Identifier: DOID:1555
Synonyms: Hives; urticarias
Parent terms: is a Immediate Hypersensitivity; is a vascular skin disease
Child terms with annotated genes: physical urticaria (1); familial cold autoinflammatory syndrome (1); familial cold autoinflammatory syndrome 3 (1)
